InterPro Predicted Protein Domain Annotations
Organism: Homo sapiens
Source: Harmonizome
Protein domains predicted for gene products based on sequence similarity to known domain signatures

## Protamine P1
Genes: PRM1

## B-block binding subunit of TFIIIC
Genes: GTF3C1

## Ribonuclease Z/BN
Genes: ELAC1

## Prohormone convertase enzyme
Genes: PCSK1

## BCNT-C domain
Genes: CFDP1

## Tropomyosin
Genes: TPM1, TPM2, TPM3, TPM4

## Histamine H4 receptor
Genes: HRH4

## Nebulin
Genes: NEB, NRAP

## Leptin
Genes: LEP

## Protein of unknown function DUF4481
Genes: TMEM268

## Bardet-Biedl syndrome 1 protein
Genes: BBS1

## Cell cycle control protein 50A
Genes: CDC50A

## Protein of unknown function DUF1211, TMEM175
Genes: TMEM175

## Lethal(2) giant larvae protein
Genes: LLGL1, LLGL2, STXBP5, STXBP5L

## Bombesin receptor
Genes: BRS3, GRPR, NMBR

## Sep15/SelM redox
Genes: SELENOM, SELENOF

## Domain of unknown function DUF1767
Genes: RMI1

## Thrombopoeitin
Genes: THPO

## Ubinuclein-2
Genes: UBN2

## SNAP-25
Genes: SNAP23, SNAP25, SNAP29

## Zinc finger protein NOA36
Genes: NOAZFP

## Peptidase A22A, presenilin 1
Genes: PSEN1

## Methyltransferase, NNMT/PNMT/TEMT
Genes: INMT, NNMT, PNMT

## VWC out
Genes: MUC2, MUC5B, SSPOP, TECTA

## Arsenite methyltransferase
Genes: AS3MT

## UMP-CMP kinase, mitochondrai
Genes: CMPK2

## Glutamine-Leucine-Glutamine, QLQ
Genes: SMARCA2, SMARCA4

## Protein of unknown function DUF4603
Genes: KIAA0232

## Chaperonin Cpn60
Genes: HSPD1

## Protein of unknown function DUF4579
Genes: CATSPERQ

